Gene set: chromosome organization
Species: Homo sapiens
Database: Harmonizome dataset GO Biological Process Annotations 2023
Description: A process that is carried out at the cellular level that results in the assembly, arrangement of constituent parts, or disassembly of chromosomes, structures composed of a very long molecule of DNA and associated proteins that carries hereditary information. This term covers covalent modifications at the molecular level as well as spatial relationships among the major components of a chromosome. (Gene Ontology, GO_0051276)
Link: http://amigo.geneontology.org/amigo/term/GO_0051276
Set type: biological process
Association: gene-biological process associations from curated gene annotations
Measurement: association by literature curation

Genes (46):
AIFM1 H1-2 H1-4 H3C1 H1-5 NAA10 PRM2 DOT1L TCF7L2 H1-1 MSH2 H4C9 PRM1 LATS1 H1-9P CENPH CENPT AXIN2 XPA KAT6A CENPV RB1 CENPW H1-3 H1-8
NUP133 MYC LDB1 LIG4 RAE1 NUP155 H1-7 H1-10 TOP2B HHEX NUF2 GEM H1-6 HAT1 MSH6 MSH3 TOP2A ABL1 H1-0 H3-3A CDCA8
